Organism: Homo sapiens
Source: Harmonizome dataset GO Biological Process Annotations 2023
Set type: biological process
Association: gene-biological process associations from curated gene annotations
Measurement: association by literature curation

Genes (14):
STK39 RIPOR2 WNK1 SH2B3 OXSR1 CCL21 RHOA LRCH1 FOXC1 SLC12A2 DUSP1 ZC3H12A DOCK8 CXCL12

Gene list: response to chemokine
Link: http://amigo.geneontology.org/amigo/term/GO_1990868
